Organism: Homo sapiens
Source: GTRD 20.06 (part 6 of 7)
Method: at least one ChIP-seq meta-cluster of the factor in the promoter, -1000 to +100 bp from the transcription start site

Bound genes, continued:
PLPPR2, ACADM, CTB-1I21.1, LINC02872, SCARNA7, FLG-AS1, UBE2Q2, EVI5L, MESP1, MKNK1, ETAA1, SLC7A11, PABPC1L, CCDC59, LINC02352, NCK1, KRT10-AS1, KPNA4, AEN, HRC, CISD1, GBP3, MIR573, UNC93B1, NUDT18,
LRCH3, ODR4, CPT1B, SLAMF6, XRCC4, SSH1, MED13, ZNF561, GLB1, ZNF331, AC017083.1, KCTD2, JUP, BRD9, ENSG00000230155, ARHGEF40, TXLNG, SPECC1L-ADORA2A, GLRX, ATP2B4, ENSG00000264545, AC243965.2, ARSA, ENSG00000279696, ENSG00000254367,
RPL3, VMA12, DISP2, MIR141, RAD23A, AC091564.3, SNORA78, ENSG00000224565, SLC38A6, ZNF837, AC009133.4, POU2F2, UST, CXorf58, CHN1, LINC00624, ENSG00000270218, LOC124902629, AC023509.3, WDR46, BCL3, KDELR2, ENSG00000258537, CACYBP, NCK1-DT,
PPP1R16A, ENSG00000270316, UBN2, TRIM8, ENSG00000247735, CYSTM1, DNAJC19, OXNAD1, CATIP-AS2, UBE2L6, AC005779.2, SRPK1, ZNF264, FBXL22, TNS4, SLC1A1, NACA4P, RASD1, CHTF18, EGLN1, CCDC30, ATP6AP1-DT, ENSG00000259425, AC010198.1, NAPG,
C1QTNF1-AS1, PDGFA-DT, AC015813.1, ARHGAP42, AC023347.1, MYZAP, AL645608.8, SLAIN2, ZNF567, ADCK5, PSMD3, TMEM102, SYNC, NCKAP1, ENSG00000234636, LOC100131465, WDR18, ZNF496, ANKRD42, ENSG00000233396, ENSG00000258655, TMEM63C, TCHP, PFDN2, AC010333.3,
SESTD1, STXBP2, MAP2K4P1, SCGB1D1, CCDC152, DPYD, UBE2R2, AC010997.5, AC069148.1, POLM, MIR4710, TUBE1, AL645924.1, ENSG00000267022, INSL4, RN7SL76P, GNE, FAM21EP, ENSG00000258205, CASZ1, IGLV3-19, POLH, CDH10, CHKA, ENSG00000274114,
ENSG00000276805, GNRH1, KCTD21, ANKRD22, ZDHHC23, PNPO, PSMD7-DT, NDUFB2, RBM39, SCARA3, TRPS1, ZMYND8, ZNF160, POC1B-GALNT4, SRRM2, UBXN1, FAHD2A, ARHGAP23, LOC124904795, KLHL42, PIK3R2, NEK2-DT, NIFK, CTNND1, LNCMB1,
SCO2, ENSG00000273961, MCM5, SLC25A5, UBE2D2, VRK1, ZDHHC11, RBM17, LOC101927687, GINS2, LOC101927609, CCDC186, VPS53, AL357568.2, AC012676.4, AP4B1, IMPA2, ENSG00000279900, NDUFV2-AS1, FANCB, BEX3, CCDC33, ENSG00000248215, RIMOC1, HYCC2,
SGK3, OLFM2, RAP1GDS1, TSEN2, EXD3, EPB41L5, TMEM43, RAB34, ELAPOR2, MIR33B, NFYC, AC015912.1, ATF7IP, ENSG00000254518, NEK2, AC090912.1, SLC17A9, CCT4, MIR6767, AFG2A, ACTG2, PTPRJ, SIRPA, ENSG00000230438, IL10RA,
RNU6-264P, LOC105373974, CWF19L1, PDCD10, SLC12A2-DT, NMB, FAF2, EEF1E1, SREK1, FANCE, ATP5MGL, RASSF3, MEAK7, RPL36A, KIAA1191, GSR, TMEM35B, MTHFSD, CCDC97, SGSH, CR559946.1, ULBP3, SH3GL2, SNRPE, APTX,
MAFK, BAG1, EFTUD2, SNORD1B, AP1S3, MIR4733, ENSG00000205464, KRT7, NOSIP, AL078612.1, MIRLET7D, ICAM1, MFSD1, GRB14, SBF2-AS1, ENSG00000280417, HOXA11-AS, SATB2-AS1, AC010745.2, LOC124904917, SF1, DDX52, AC134682.1, SFXN2, WASF5P,
MTHFS, ENDOV, THAP7-AS1, PARP8, FYRD1, DNAJC21, MVD, LUC7L3, GMFG, SLC1A6, RALGAPA1, RPL10L, AC009086.2, MGST1, HDAC2, GIMAP6, DIPK2A, MIR600HG, ENSG00000250349, LINC01770, SPDYA, STING1, GPAA1, FAM221A, FADD,
ENSG00000261779, CACNB3, SMS, IGF1, PTPRN2, RNVU1-18, CASP10, GRK6, PLXNA3, HMBS, TMED8, NRBP2, TENT2, VARS2, ZDHHC14, GET4, ZNF624, SNORD18A, ZNF607, CKS1B, SLC29A4, BMP2K, ZNF292, SUGP1, METAP1,
TIPARP, GSDMD, FGF2, LINC01638, FGD4, SMPDL3B, ENSG00000258038, DTD2, MSH5-SAPCD1, LTA4H, LINC01637, DEMA1, ZNF322, NF1, PPM1N, MIR126, SLC4A8, RHOB, DCAF6, OBI1, ENSA, CDIPTOSP, MYH9, AC021491.1, LOC101929536,
FN3KRP, YTHDC2, DPF2, CNN3, GPHRB, OSGIN2, PTPRU, EVPL, RAB11FIP4, CDON, RMP24, FOXP2, RAB20, ALDH3A1, G6PD, RPS4XP16, BCL7A, APEX1, ENSG00000259171, AIRIM, DTL, ENSG00000271938, COX10, IQUB, EHD4,
ENSG00000145979, LINC-PINT, EBLN3P, FGF8, TMEM170A, ENSG00000248687, FHIP1B, ENSG00000266101, ENSG00000224579, EFNA1, RPLP1, FAM161B, TSEN34, SAMMSON, AP000894.4, R3HDM4, PET117, SLC45A4, MBIP, AC002128.1, SENP8, ANP32A, ENSG00000279491, AL133396.2, PHTF2,
CARMIL2, ENSG00000265136, FAM50A, IFT74-AS1, RORA, RNF103, PCID2, RDUR, SPRING1, SOX13, MBNL3, GPR63, AL157904.1, CIRSR, CAMKK2, HGSNAT, SSR1, CDCA2, COMMD7, DHX34, ZNF780B, AC115618.1, CLN5, GEMIN2, SERTAD3,
TFAP2E, AC097534.1, AC090774.2, PLEKHA3, USP22, CATIP, AC253536.6, FAHD1, TIMM9, C8orf82, FMR1, PPP1R26-AS1, IER5, ADAM3A, ENSG00000276150, RPS8, MT-TT, ADD1, TCF15, NPEPPSP1, ULK1, ENSG00000218048, TXNL1, LPIN2, TMEM54,
MAP3K7CL, AP002807.1, YAP1-DT, ENSG00000283196, ENSG00000214796, CCNT2, PRKAB2, LOC124909376, REEP4, HUWE1, AL356310.1, ZNF497, MARCHF7, NRL, RB1CC1, ENSG00000251569, TRBV7-3, ENSG00000274086, CD44, IFI44, ENSG00000272663, SDE2, TRAFD1, ENSG00000265028, PTPN21,
PDSS1, HLA-L, MATN2, SLC41A3, ENSG00000277013, LGALS3BP, MHENCR, TM9SF2, MTERF1, LLPH, ECHDC3, NUTM2B-AS1, ITGB5, AL031963.1, MIR4749, ENSG00000279637, KAT2A, ATP5PF, NFYA, ENSG00000176289, LY6H, TMLHE, PTCHD4, ENSG00000237352, TICAM1,
ENSG00000279446, KLHDC10, MTPN, CCDC14, WNT10B, PACS2, ST7-AS1, SVOPL, ZEB2, TANK, H2BC6, OR5P3, PSMD7, AC027682.3, TMEM243, QDPR, AC012358.3, AC025257.1, ENSG00000282508, OAZ2, SLC15A4, ENSG00000258168, U62317.2, CMTM8, SNORA80D,
SMC4, PANX2, MAP3K20, ENSG00000275613, UPP1, CRYZ, RFC4, SPTAN1, HARBI1, MT-TC, MANEA-DT, HERC2P3, FERMT3, LUC7L, MIR4515, ANKRD17-DT, ZNF530, LYPLAL1-DT, GJB3, DBNL, ENSG00000235369, CARF, BFSP1, NEDD8-MDP1, FJX1,
H2AC14, NEK11, E2F3, ADHFE1, DHX36, ENSG00000263627, MYCN, ENSG00000256206, SENP7, AZIN2, NSMCE1, ZNF876P, ANKAR, ENTPD1-AS1, ABHD2, TIMCC, TIRAP-AS1, BTN2A1, ENSG00000258957, SLIRP, SLC25A11, SNORD14C, LRRC73, AL133372.2, ACOT2,
SEMA6A, C17orf107, LTBP4, AC098614.1, ZNF407, ALG2, CBLN3, AC117394.2, SNAPC3, CLK4, BZW2, GIMAP2, MMACHC, POLN, SDCBP2, AC009365.4, GCSH, SKA1, NICOL1, LOC124900339, CDPF1, RNF122, H2AC15, MAPKAPK3, AC006213.2,
HOXB3, RNVU1-14, TRIM72, RNU6-8, CAP2, MPV17L, IL5, ZNF768, ENSG00000278055, PRKRIP1, SEC22B, OCIAD1, LINC01260, RPS21, RASD2, MIR425, LOC105370654, PRDM5, TMC6, A3GALT2, FZD5, SARM1, PYGL, TMEM150A, ANGPTL6,
FOXQ1, PLXNA2, RPL32, CDK8, FAM117A, SPAG9, ZFYVE28, AC092720.1, SWAP70, BTBD1, IL6ST-DT, ESS2, CDK2AP2, CLINT1, VPS37C, PHOSPHO2, MIR5696, AC015849.2, CPB2-AS1, AC010761.6, ENSG00000253213, GGCX, VCF1, CRKL, CCS,
EIF4G3, RRAGC-DT, WDR87, PRR36, SF3B2, PRKCH, ADAM23, LINC00910, RPUSD1, MRPL18, F3, ENSG00000273734, SH3BP2, IBA57, TBCA, RAB9A, DHX15, PCDH7, ZFP28-DT, VTI1B, TTLL7, ENSG00000262099, ELL3, FKBPL, DANCR,
AC007952.4, FMR1-AS1, PTRH1, RABL2A, ENSG00000265818, CREB3L1, TMUB1, PAM, VASH1, C3orf62, RHOC, NAMPT-AS1, FAM229A, AC005786.2, NPIPB2, UBE3C, MIR4434, ALDH18A1, AP003096.1, NAA50, SUPT20H, AC124066.1, ENSG00000269032, DCTN2, SNORD6,
ENSG00000279212, ARL8B, AGRN, RGP1, DHDH, LRRIQ1, UQCC4, ZIK1, CASP8AP2, AL358472.4, WDR76, CSRNP1, GPR3, HM13, AL365181.1, TSC22D1, NHERF1, LSS, MIR602, CD247, AC126696.1, ENSG00000267484, NKX2-1, TMEM80, TANC1,
ENSG00000274934, CCDC159, FKBP7, PATL1, API5, C1RL, MIR4757, COA1, BTF3L4, RBBP5, RSPRY1, KLK4, DND1, AC008543.5, SLC31A2, AC114271.1, AFG3L2, S100A1, SNORD36B, HNRNPR, STOX1, G3BP2, DERL2, RNU1-134P, POLR3E,
NINL, BEAN1-AS1, YKT6, ENSG00000232104, ENSG00000269961, KPNA3, RPL7AP9, SLC67A2, ACAA2, ADGRG6, ENSG00000245750, ENSG00000268995, SLC35A4, ZNF461, LINC01117, ENTPD2, CHURC1-FNTB, TOR3A, DELE1, RNVU1-27, CPNE5, CDK5R1, ERCC4, PANK4, MED25,
IL6R, TMEM87B, TAF3, NEPRO-AS1, AP001267.2, THADA, NYAP1, SMPD1, MARS2, DLGAP4-AS1, PDIA6, AC139795.2, ROBO3, VWA8, EFCAB6, SFI1, CALM2, LINC00958, TGIF2-RAB5IF, CIMIP2C, UBE2F, SOCS2-AS1, NARF-AS2, KLHL17, CYB561,
SNORD19C, NHSL1, PA2G4, MLST8, AC027307.3, ENSG00000259279, JMJD7, MACROD2, BMPR1A, PTCH1, PKIB, ARRDC4, LINC01169, TICAM2, DSP-AS1, RNF185, C19orf25, HOXC6, MRGBP, AC022154.1, GORASP2, DOCK9, DYNLT1, ENSG00000248538, NATD1,
AFG2B, ZNF333, ENSG00000226964, IFI6, AL672277.1, CLIC4, SYTL4, DYRK1A, SDF2L1, FITM2, GHRLOS, QPCTL, SUGCT, AC091212.1, CEP85, CDC42, MIR324, ENSG00000250938, VPS9D1-AS1, SDCCAG8, AC083880.1, SH2B3, VTRNA2-1, ENSG00000257622, ABHD14A,
AC130371.2, RNU6-1251P, RNU2-64P, IL4I1, TAF1A, ENSG00000215154, H2AC10P, RNU6-563P, CYBRD1, RASGRP2, AC044839.3, ZNF689, ENSG00000255139, ENSG00000255507, SHB, ENSG00000280303, MIR4664, BLTP3B, HAGLR, ZFPM1-AS1, GCAT, AP004609.3, FST, TTC5, ENSG00000261071,
DDI2, HMGCR, PRADC1, NEIL2, SLC16A10, ZNF543, LINC02643, AC138466.1, GNG12-AS1, RAP1B, SNIP1, ATP2A2, HLA-F-AS1, PTCH2, NME7, KISS1R, FAM86KP, GPR199P, POLRMT, LINC01194, INTS6, ENSG00000270897, CYREN, MIR93, ENSG00000256646,
GHET1, PTPRS, PYGM, ARID4B, REEP6, GOLGA7, MORC4, BROX, ANXA6, PRKCH-AS1, HES7, CTRL, ISY1-RAB43, ARL4C, CNP, ARSG, CDIPT, KBTBD11, NHSL2, DMAC2L, ABHD4, PACC1, ZFP36L1, COPA, AP000640.1,
FAM204A, FZD7, AC006547.2, APOBEC3B, UGCG, AL132712.1, ASF1A, ZCWPW1, CCHCR1, TMX3, VPS72, ENSG00000233797, EID1, TRUB2, GALNT3, ZNF544, AC009686.1, SLC35E3, ENSG00000281741, EXOSC6, ABCB10, CCT6B, LCDR, RHOA, FAM241B,
EFNB2, IRAG1-AS1, ETV3, EIF2AK4, RASL11A, CALCOCO2, HCFC1R1, EIF1, CAPN1-AS1, PPP1CC, KHK, LTBR, AC010542.2, LOC101926907, LINC01431, PRM3, MMP28, RASA4, KLF6, ZMAT3, ABL1, BFAR, CCDC110, RNA5SP239, MIR574,
AL161937.1, CD63, WDR53, GSK3B, ZNF185, GRK3-AS1, MED21, CENPA, ENY2, BRSK1, PMEPA1, CDRT15P3, RBM42, AC022087.1, ZBTB40, NCBP3, TBC1D10A, ENSG00000157306, INAFM1, FNDC10, KIAA2013, NKILA, ZNF843, MISO1, TINF2,
CYP2D6, NAT1, MEF2A, ACAD10, CLCN7, EMC1, RNU1-91P, RCBTB1, ENSG00000276087, ENSG00000169093, RBM4, ANKRD13B, TUBGCP5, SLC23A3, PCLAF, ENSG00000223745, EPAS1, ZNF652-AS1, HBS1L, VTI1A, GMEB2, AC012615.5, RNMT, TM2D2, DDR1,
WDR11, CBR3-AS1, TMEM236, EPHB2, TTC39C, SNORA44, SCG5, LINC01090, ITGA2, IFT81, GOLGA8B, AC139149.1, MOSPD1, KCNAB2, MED28, PTGS2, CSAD, PLSCR1, HOXA13, MPZL2, HOXB2, UBXN8, ENSG00000211683, TESMIN, FIBCD1,
RAD51AP1, MIR106B, ARRB1, ALOX12P2, AL355001.2, UFL1, LRRC37B, ENDOG, PTS, NCKAP5L, TPK1, RAB36, ENOX2, EOGT, SP7, ST3GAL2, SOCS3-DT, SEPTIN7P9, RNU2-3P, PCDHGB1, RNF125, SMG1, BZW1-AS1, PPM1F, RARRES2P6,
CSTF3-DT, IL6ST, AC073046.1, CDKN2C, RGCC, CCT6P1, ENSG00000249240, TBC1D5, FDXR, DESI1, TMEM272, ENSG00000275198, STARD9, VILL, PIP4K2B, HUS1, ENSG00000214559, C1QL1, SNORD51, BCDIN3D, DOK3, GPATCH4, AL138899.1, ANKS3, CYP51A1,
MRPL10, TMEM131L, AP001972.2, ERICH6, SPATA6L, DOCK8, GTPBP1, PLEKHA2, MED13L, SLC9A5, LOC124901186, AL645941.1, INPP1, GDI2, PINX1, AP4S1, HPGDS, LOC100996437, SERPINF1, AP3D1, E2F7, ZBTB45, RNA5SP21, KLHL24, CDO1,
AC010487.3, PAQR6, RAB11B, PLPP2, AL031705.1, ZC2HC1C, MXD4, RPS11, AL596094.1, ANKRA2, ATG2B, CDH26, WDR4, SSC4D, PLEKHG4B, ENSG00000256248, SLC10A7, LOC105370645, LINC00869, EIF3I, PRH1-PRR4, PIK3R1, ETS2, SYPL1P2, TAF1C,
AL354892.1, ASGR1, AL021707.3, BCAT1, LINC02860, MIPOL1, SNRPF, AL138760.1, ENSG00000255198, JAM3, C1orf21, AACS, ANXA9, ENSG00000226864, AC004494.1, KCTD16, KLHL29, SPRR2G, CCDC125, CAVIN3, ACE, FAAP24, LINC03011, ENSG00000279126, RBM26,
ENSG00000260233, SBNO1, UQCC5, HDAC6, ENSG00000197582, FAM117B, ENSG00000258881, TAF11L12, PRKX, BNC2-AS1, CAVIN1, ZNF654, HOTAIRM1, HAUS4, CACNB1, FBXL8, WDR93, IL34, RGS12, TRBV20-1, COL7A1, KIAA1217, ANP32E, BTBD6, ATG3,
ZNF205, RNU2-2, NFKBIE, AC096649.1, LOC105378482, PDE4DIP, SLC9A1, REDIC1, HSD52, ENSG00000259971, GSTM1, ID1, ENSG00000230521, ZNF749, GSTM2, KRI1, KAT14, SERPINE1, EQTN, SC5D, CTU1, AC114956.3, TM9SF1, ENSG00000245261, DIP2A,
U2SURP-AS1, THOP1, TMBIM1, RMI1, ENSG00000228624, YOD1, AC005899.1, ARHGAP10, ASRGL1, MAGEA1, RHBDL3, PRSS56, DIRC3, MIR1207, CALHM1, USPL1, ZCCHC14, SEC11C, AP000879.1, MYADM, ZNF385C, PRR4, CHD2, SP140, MAP7D1,
FOXK2, MIR6812, CBX3, ENSG00000225632, SERHL, DAB2IP, AL512791.1, IPO4, LOC102546299, ENSG00000283201, AL139099.2, MTIF3, BTG2-DT, EMILIN2, ENSG00000261553, ENSG00000253320, LRR1, COG8, ZNF189, HDAC1, RNASET2, SLCO5A1, ENSG00000228144, UVSSA, SMIM18,
SLC35A2, AC006974.2, NAPB, NIT2, NHLRC1, ENSG00000236248, ZNF830, DNAJC10, SOWAHB, ENSG00000271109, ZMYM3, TMEM161A, IPO8, AMOTL2, UNC13D, CCDC32, LY6S-AS1, CYTH4, LRP3, TFAM, MIR301A, ZFPM1, SRPX2, MIR4648, TBKBP1,
RABAC1, ENSG00000280607, ENSG00000229715, ENSG00000223353, MRPS28, HEATR1, CFAP210, RPL21P21, PKM, ENSG00000214189, LINC01409, SARAF, DCAF15, NPEPPS, PMF1, AEBP1, CNKSR3, MTHFD1, SNORD105B, PTPRK, AC087289.2, LONRF3, PLPPR3, CLPTM1, ZNF775,
DLG2, RWDD3-DT, ARMH1, SREBF1, IFNLR1, MACO1, ERCC2, TFDP1, STK24, TRIM3, MTND1P11, ENSG00000246263, C15orf61, CRIP2, FBXO44, DCTPP1, MCTS1, DHX30, LINC01271, CD19, LOC105372430, GSE1, WASHC2A, LRRC14, ZNF112,
ENSG00000272896, ENSG00000280214, LINC02014, AL139424.1, AC127002.2, BCAN, GASK1B-AS1, GPR107, RNF180, SEC23B, OBSL1, RPL36AL, TSEN15, DYNLT4, PEG10, WFDC21P, CPAP, CYP4F22, MIR3619, HERC4, INPP5B, ZSWIM9, BRAF, PARP6, BMS1P1,
GARRE1, Telomerase-vert, ZNF300, ZNF586, LINC00491, RILPL2, MRPS24, C11orf98, DMTF1, SERPINB1, SLC39A8, BOLA1, MOB3B, NXT2, ENSG00000254979, APPBP2, CMTM3, SOD2, CBX2, CCNG1, EPS15, AL357054.4, MRPL58, LINC01003, ENSG00000273658,
NDUFAF3, AQR, PLPP1, GNPTAB, ENSG00000231188, ENSG00000233491, ENSG00000205794, SNRNP48, INPP5E, MYOF, LDB1, CCDC90B, INO80, ENSG00000279673, MRPL52, AP001469.3, TCP11L1, LGALS8, CD52, IL15, LOC101928965, MBD5, MIR4634, ENSG00000256879, NAA11,
ZNF785, EPOR, NSUN4, ADCY7, AC118553.1, AKR1C2, FAAP20, RBM6, CMBL, SH3GLB1, CALCRL, SNHG20, OTX1, TMEM109, FAM43B, ERV3-1, RPS27A, BMP2, PABPC4, ZFAND5, SYCE3, ARL13B, H3-3A, ARAP2, PPM1M,
TMEM234, SMIM7, HAPLN3, AC011472.3, SNORD17, HHIP-AS1, CYGB, FERMT2, SCMH1-DT, TATDN2, NAP1L2, ENSG00000279541, PGAP2, OSMR, KRT10, PNPLA7, ECE1, ENSG00000236869, ANXA2R, OPN1SW, DUSP22, ENSG00000181135, GATA2, FAM151B-DT, TBC1D17,
MS4A6A, GFI1B, STRBP, MYO6, MRPL43, AC005837.4, RNU12, TIGD3, ENSG00000272865, FKBP14, LOC124901990, RCAN1, GPR85, RNF168, ARMC10, IRF2BP1, DMC1, SRFBP1, WDR47, AVPR2, ERICH5, NINJ2, SFXN5, RALGAPA1P1, AC004477.3,
KCNQ5, AL138759.1, USP14, STOML2, POFUT2, CARD14, SAP30, RBM34, MIR1302-3, PER3, AC079949.1, STAM, MGC16275, FASTKD5, AC001226.1, PIN1, EEFSEC, AC104662.2, ENSG00000257878, ITGB2, PHLDA3, ENSG00000272476, ADISSP, EFCAB11, FOXN3,
FOXH1, RHBDL1, DRD4, GBA2, AL357033.3, IL17RA, RPL6P2, ENSG00000233871, AC007620.3, YTHDC1, ENSG00000270069, RPN2, ENSG00000259054, ENSG00000258581, SHOC2, KIF9, XPO4, ABI3, TIMP2, GAPLINC, RHPN1-AS1, YIPF5, AC010654.1, WDR75, NIFK-AS1,
EMG1, CACNA1A, ABCB8, RAB15, MRPS27, RPS5, AC114730.1, ENSG00000279438, RNA5SP33, SPSB3, NDUFS8, RBAK, SNORD54, IRAK1BP1, AC133919.2, AC010997.2, ASTE1, MYDGF, TEX52, RAB2A, RNU2-37P, ENSG00000271361, ORC2, MTAP, HIPK2,
MIR142HG, ENSG00000283663, CCDC163, RBIS, PRDM10-DT, PPM1H, NCOA1, TUBA1B, TBCB, AC004241.4, SYT5, NPNT, AC133550.2, LST1, AC091180.3, KRTAP5-AS1, NCMAP, TBC1D13, RPL21, SNORD42A, AC007938.3, ZNHIT2, ENSG00000242507, SIX5, ENSG00000224680,
LMCD1, INTS6L-AS1, ENSG00000273179, LDC1P, SKI, HMGN4, HECTD1, NLRC4, LINC00863, AC008738.3, TRAPPC9, RNU1-108P, SMPDL3A, NBN, TM4SF1, CEP170B, MLLT10, MROH6, DTD1, MIR6126, RNA5SP195, ZGRF1, CTHRC1, RN7SL809P, DNAAF8,
KIAA1958, LINC02693, PLEKHA7, SUPT7L, ENSG00000230098, AC005306.1, REPS2, LOC124904411, ST6GALNAC6, MTRNR2L2, CFLAR, SNORD117, LOC124900637, ENSG00000273485, AC090409.1, AC116312.1, SLCO1C1, ENSG00000272822, TECPR1, ITGA1, MYC, NAA80, ECI1-AS1, SGCB, CLTA,
SIN3A, MKRN2, WDR27, APBB1, LINC01429, LEMD1, CCDC13, PRSS30P, DMXL2, LENEP, MED19, ICOS, SLC22A17, ZNF34, NSA2, NPHP3-AS1, ENSG00000264538, PTGES2, KCNG3, GDF9, POM121, RNU6-415P, AC087071.2, ATF6-DT, SNORA16A,
PABIR2, FAM32A, FOXRED1, ENSG00000259560, RNU5F-1, NARS1, CRYBG2, ALDH3A2, AP001267.4, TRIM16, LOC105372165, OR10R3P, FSCN1, ABAT, SOX15, ZNF777, THAP9-AS1, ENSG00000269145, NDUFB1, MYO1E, ANP32B, NONO, TTI1, CYB5R5, ENSG00000256861,
DCAF5, EMG1-1, MAP2K7, FCRLA, RSAD2, PTPN23, PIEZO2, LINC00629, ENSG00000268870, IER3, RN7SKP239, ACOT13, ENSG00000270761, ENSG00000279507, FBXL5, RHPN2, KLHL35, ENSG00000270808, EFCAB7, BRD3, LOC105371430, LOC107986277, ESRRA, SKIC3, DHX57,
ZNF140, ZNF597, PDLIM7, AC005277.1, ENSG00000230914, ENSG00000267422, RNVU1-6, CUL7, CCDC146, SCN4B, R3HCC1L, PLAG1, ENSG00000272205, PADI2, EVL, BRIX1, MIR4767, CDK3, KDM4D, PPP2R3A, AK4, SSBP3-AS1, MRPL16, NAXE, RBM27-POU4F3,
DLGAP4, AC025162.2, SEC16A, PICALM, DLD, CC2D2A, LRRC42, RN7SL388P, C3orf86P, TEX30, ABCF2, ENSG00000249967, WDR5, UQCR11, H2BC3, GAS1RR, NSMF, AC005224.1, SNORD104, SLC35F5, FSTL1, CTDSP1, TLE4, LOC124902108, NDUFB10,
RBM14, AP005137.2, CNTNAP3B, IKZF1, CETN3-AS1, MRFAP1, ENSG00000238123, SPATA33, ZNF7, ADTRP, STEEP1, GPR108, NUDT16L1, AMD1, ILK, INTS15, MTMR2, FAM114A2, MSRB3, ZNF667-AS1, SFT2D1, TRAM2-AS1, SMC1A, DIS3, NCBP1,
AC022613.2, NBPF25P, OASL, SNX30, AREG, PDCD1, ZNF184, PPM1L, ST13, UBAP2, KIF13A, EHD1, ENSG00000237517, ENSG00000280311, IRF2BPL, ENSG00000124224, LOC124902827, FGD6, CD84, R3HDML-AS1, SNX1, LOC105375523, CELSR2, AC021016.3, GLS,
ENSG00000283472, ENSG00000263307, SLC19A2, KCTD17, ENSG00000273025, ENSG00000234174, ENSG00000268643, ERRFI1, TMEM88, RGL1, ANAPC4, SNRNP200, CEBPG, SLC35C1, TSTD1, RBBP8NL, UQCRB, TUBD1, AL513320.1, TTC41P, LMO7, SLC39A13, CRAMP1, AL110504.1, CAMK2D,
ANKRD29, LRRC8A, LOC124900193, MSRB1, RPL11, ENSG00000156273, CIAO2A, SGF29, SLC44A4, SAMTOR, RETSAT, LRRC32, F2RL1, TMEM138, ENSG00000231856, XKR9, GPSM1, MRPS30, ENSG00000258653, BTN2A3P, FBXO2, BNIP3P42, AC080013.6, AL008718.2, AC020891.1,
AFAP1L2, TAF13, SRP19, AC093520.1, PTDSS2, ENSG00000248334, USP2-AS1, ENSG00000262831, WDR24, PCNX1, LINC01399, AC026471.4, ENSG00000237054, ZNF2, LINC01303, RPL27, ATP6V1C2, MARVELD2, KLC3, PRR7, ZNF833P, POLD2, CHCHD10, ARHGEF4, PARN,
RABGAP1L-DT, ATP6V1G1, ATF5, ENSG00000238287, FBXO25, FAM3A, SLC39A5, MEGF8, MIR4663, ZNF226, TEDC1, KLF5, ENSG00000280440, DDX55, PIGBOS1, MINPP1, SGTB, RPL17P28, ZSWIM8-AS1, BEST3, NQO2-AS1, WNT7A, OR2T33, LRRC8C-DT, SDHAF3,
FBXO31, ENSG00000249846, GON7, KBTBD11-AS1, SH2D5, ENSG00000273269, IRGQ, ZNF3, ENSG00000233255, TSPAN17, ZNF503, ZNF124, LRP12, ENSG00000267314, ASPH, AC018716.1, AC108863.2, TENM3, ENSG00000256028, LINC01426, ENSG00000272741, S100A16, TAF10, POMGNT1, AC245014.1,
MROH8, PARD6B, G6PC3, NTAN1, SLC38A12, PLEKHG4, SULT2B1, TC2N, GTF2IRD1, ABCC5-AS1, MT-RNR2, AP001267.1, RSPH1, GAS6-DT, SLC23A1, AC024267.6, ENSG00000182057, CCDC122, ITGAV, GFOD1, FDPSP8, AFDN, NDUFB3, SEC23A-AS1, CEP95,
FNTB, POLR1HASP, CCDC47, PODXL, SPATA20, TXNRD3, MDM4, TAF4B, SEPSECS, DCBLD2, AMN1, NFKBIB, SQOR, BCL6, TXNL4A, AC012313.9, TMED7, TRAF3IP2-AS1, RACGAP1, KLF2, RIF1, DDHD1, ENSG00000280400, P2RX5-TAX1BP3, CWC27,
RNU1-2, CCDC120, SERINC5, FGF11, SNORD12, ENSG00000249599, LOC124900375, EWSAT1, DYRK4, ZNF626, ATP5MC1, ARL6IP5, PIGO, HLTF, KRT222, ENSG00000267121, ARL10, SYT17, AC013565.3, TSPOAP1-AS1, AC009088.1, SIDT1, TEN1, POP4, C4orf46,
GSTK1, MAN2A1, ENSG00000241556, LYPLA1, CCN3, PPP4R3B-DT, BRICD5, STK16, VPS26A, HSF2BP, MTND4P9, HS1BP3-IT1, LOC124901355, EPHA10, HSPBAP1, FRA10AC1, TMEM106A, MRO, IDH1-AS1, AC073957.1, ENSG00000250600, SNORA38, EXD1, TMEM38A, ENSG00000259867,
MIR4259, EMC9, RFXANK, LINC00839, SUPV3L1, MIR584, AMDHD2, CSTB, GINS3, PKD1P6, CDC23, SLC1A3, LOC124902101, RPL13, ADGRB3, ATP6V1FP2, CRHR1, FARP1, ENSG00000258457, AP002433.1, PARP4, TOX, CD244, SUGT1, TMEM182,
ENSG00000225447, ICE1, ZNF271P, SNORA10, MPND, H1-4, FNIP1, LIMK1, ENSG00000283467, RPL10, DENND5B, IMP4, PPP2R1B, SLC29A3, CACHD1, SPPL2B, LARS2, WIZ, AC103724.3, ENSG00000262660, SRXN1, CPM, ENSG00000236894, ENSG00000232445, ENSG00000213999,
CAP1P2, SMG9, PPP2CA, ANK1, LINC01844, BEND6, VWCE, ENSG00000265460, SNORA1, LITAF, VWA7, ENSG00000270419, DPM2, RPL26L1, CACNA2D1, ENSG00000234571, KIF3A, NUP50, POLE3, NDRG3, ENSG00000224897, MARCHF9, MZT2A, FKBP8, CELF5,
FOXRED2, NDUFV2, ACYP1, ZBED8L, ZNF571, CNOT1, CFAP300, REEP5, ZDHHC17, CCAR1, SNORA28, EID2B, RMDN3, TTK, CDADC1, CTTNBP2, GALNT7, RANBP17, ZNF169, AP006623.1, FFAR4, MIR3918, USP13, ENSG00000278879, STX2,
ALDH1A2, NEAT1, ATP5F1B, EML1, PSMD9, MEIKIN, CPSF4, TSPAN14, ENSG00000274922, ENSG00000262560, CAV2-DT, ENSG00000263934, Z98884.1, KHDC4, STX8, AC009088.2, PGP, ENSG00000278876, CANX, ZNF396, SLC35D1, SEMA7A, ADRA2C, ISCU, ENSG00000279059,
ANKRD34A, GBA1, ENSG00000276991, PARD6G, GALT, AC016588.1, AP005273.1, SERPINE2, ZNF17, TRIM46, ENSG00000225727, SLC4A11, SP9, AP001453.1, HECW2, RAET1E, DBN1, A1BG, COA8, ENSG00000233723, HOXB5, NARS2, LSR, CHRD, ATP13A2,
BRK1, SLC7A8, AC009120.2, SLMAP, RAPGEF6, TRHDE, TMSB15B, HIRIP3, TEFM, RAF1, DOCK4, PPP3CA, CATSPERG, PERP, ENSG00000159247, SUN1, MRM2, SLC2A4, LINC01145, LMBRD1, SETD5, ZNF253, ENSG00000214999, AL359878.1, KMT5A,
SEPTIN7P11, COQ7, DUSP7, FAM216A, DNAL1, TRMT1, MALRD1, NBPF19, GATM, RNF24, RNF220, ENSG00000273796, HRCT1, KPTN, AC013403.2, ENSG00000280079, PEX11G, TXNDC12, ANGEL2, AKAP8L, TNFRSF10B, CBX4, BIRC5, INTS4, TDH-AS1,
SRP68, GNG8, SEC23A, AL161772.1, MASCRNA, EGFL8, CBL, IFITM3, ENSG00000234142, SMIM47, SHF, AC084125.1, LMAN2L, ZAR1L, HNF4G, P2RY8, ACO1, LDOC1, DDX1, ENSG00000257341, RRAGD, TMEM167A, CDCA3, AC092068.1, AC060766.6,
PLRG1, LCLAT1, ZSWIM7, CSK, LHPP, ZMYND12, TBCEL, Z99774.1, SIN3B, DET1, LUZP6, PRDX3, AC073842.1, LHFPL2, QTRT2, AL355490.2, CIRBP-AS1, ANO8, MAP2K5-DT, CHM, PDE6D, MPV17L2, ABHD18, CDC73, ZNF517,
RIPOR2, UTRN, ZNF287, CRIM1-DT, FBXO8, DFFA, ENSG00000271538, ZFP3-DT, AL023803.2, TP53, ZFAND2A, KDM2B, AL033528.2, LOC124900561, GMCL1, KMT2B, ENSG00000281808, MED15P9, LOC124903670, DDX19A, FAM181B, ENSG00000272601, PLIN5, EPHA7, LILRB3,
AGPAT3, ENSG00000280987, STRADA, ZFP14, ENSG00000220378, MTMR11, PRPF6, PANK2, SGMS1, PRRT4, KRABD3, ENSG00000271855, PHOSPHO1, AC003101.2, CMIP, THOC1, CTSC, MCAT, ZNF385D-AS1, AC117383.1, KCNH3, ENSG00000279737, PPP6R3, SCG3, LPIN3,
SCAT1, RNU4ATAC16P, GIHCG, AC010907.2, ENSG00000228791, ACTB, CFAP251, NET1, SACK1H, GNPDA1, RFK, CTSK, AKR1E2, LOC124900556, ZFHX3, ENSG00000279369, ENSG00000279988, ZC4H2, LINC01011, TWF1, AL137856.1, TES, PCNX4-DT, SNORD15A, AF111167.1,
SMARCAD1-DT, AVL9, CARD16, USP53, KRABD2, C2orf78, DPF3, LOC100421308, HES4, MLPH, POFUT3, TMEM200B, ZNF252P, CEP70, PIMREG, ENSG00000252787, TTC24, ENSG00000225513, MIR3913-1, SLC68A1, AC020663.3, NR6A1, ADO, RDH10, LINC02453,
MTMR9, PSTK, TUBG1, C19orf81, TRIM4, TOP2A, LINC02719, ARMC5, IFNAR2, ENSG00000280561, TUFT1, METTL6, RPL7AP82, KEAP1, APLF, ENSG00000263293, MEMO1, LINC02875, AC122710.2, LIFR-AS1, NUDT7, ZNF644, ERBB3, DNAAF3, CMTM4,
PIWIL4, ACTR2, DENND6A, IARS1, DIP2C, ENSG00000278868, PCDH9, SLC46A3, EEF1AKMT1, ENSG00000186854, IGHMBP2, BMP5, GPSM2, RETREG1, MIR6777, ENSG00000253549, LSAMP, DEPTOR, RBM11, QSOX1, ATP5ME, NFRKB, ATP5PD, HPCA, PYCR1,
ZNF320, CSGALNACT2, SLA2, ECE2, ODF2, COL6A2, ZNF425, PHACTR2, OGA, RN7SL525P, SNORD26, ASPSCR1, TFR2, DDN, SNHG31, ENSG00000216331, LATS1, EPYC, ARL4D, SPATS2L, AC064807.3, MYO1B, AC005014.2, EIF3E, CCDC74B,
SACK1D, DACT1, CYP20A1, SAAL1, OIP5, ASPM, ASAP2, ZNF622, ESYT2, SVIP, AP2M1, CSTPP1, BTN2A2, NCK2, TDRKH, ENSG00000224616, SUPT4H1, ZNF608, KCTD3, AC093752.2, GATA4, WDFY3-AS2, SLC12A2, ENSG00000248275, FAM86B3P,
ENSG00000226900, IDE, MMGT1, GSPT2, PAPOLG, SLCO4A1-AS1, TZMP1, PTBP2, AFAP1-AS1, TACO1, SPOCD1, OLFML1, LMTK3, SNORA75, ITK, RTN4, AL645608.2, PLEKHM1, ENSG00000130703, APBA1, PBX3, DNAJC16, NKX3-1, TEAD2, GLI1,
PHF7, LIMA1, ENSG00000279069, UBR7, LINC02289, LOC124904631, LHX4, UFD1, TWF2, RNF216P1, ENSG00000230289, BOK, TTLL4, EYA1, PNRC2, VBP1, S1PR1, SLC41A3-AS1, ENSG00000220804, DRG1, ENSG00000215237, ENSG00000229388, AL606760.2, LDLRAP1, CCDC28A-AS1,
GNPNAT1, PPP2R3B, PTGES2-DT, ECD, LINC02281, PNPLA1, AC034102.4, AC010729.2, CITED2, SYNJ2BP, SUB1, LINC02614, KLHL36, SOX2, CYP26B1, ENSG00000204060, B9D2, AC009097.4, PKD2L2, AMPD3, HCG27, ZNF571-AS1, AAK1, PARVG, EIF4A2,
MIR4497, SOX9-AS1, ZNF583, MAGEH1, IKBKE, ENSG00000229036, TERB1, ENSG00000257545, ATN1, ENSG00000224066, DBT, SDHAF4, SAFB, PLCB4, MIR3153, ENSG00000215464, TARBP2, AC019349.1, UBL5, BMS1, MIR579, EID3, NUP50-DT, ENSG00000279164, ENSG00000271849,
TRIM11-AS1, ZNF25-DT, ZC3H7A, C17orf75, ALG11, CSRNP2, MTA1, SDCBP2-AS1, HNF4A, ENSG00000277922, EXTL3, DNAAF5, ENSG00000227540, MARCHF3, C1GALT1C1L, ABRAXAS1, DHRS3, MCCC2, AL161756.1, SNORD48, KLHDC7A, CCDC112, ENSG00000243501, NOTCH2, CEP112,
BANK1, PARL, FAM167A, ZNF860, RNF135, ENSG00000250622, ENSG00000251461, NDUFS2, ENSG00000244513, LRP6, INHA, SLC30A4, NRG1-IT1, HOXC13-AS, TYMS, AP000892.1, CLBA1, SEPTIN9-DT, WDTC1, SRP72, ZBED8, PTPRN, AMZ1, ZSWIM6, TTC28-AS1,
PTP4A1, CYLD, ST3GAL4, SIX1, UBTD1, AC112907.3, ZBTB39, ZNF304, RPL10A, DDB1, RPS19, ENSG00000234509, H2AC20, ETV4, SEL1L2, PHLDA1, SMIM15, ENSG00000213174, MTCL1, ACADSB, GIMAP1-GIMAP5, ARHGAP11A, PSMB5, AC009163.4, PRDM6-AS1,
NLE1, TUBA4A, ZUP1, GSAP, MAP4K3-DT, WBP2NL, RN7SL2, ENSG00000256943, LARP4B-DT, DNAJC27, OCEL1, WAC, TRNP1, ENSG00000279951, LOC124900537, RBM41, HSD17B8, CHAC1, LOXL1-AS1, HSPE1, ZSCAN16, FLVCR2, CLYBL, NDUFA10, HTT-AS,
MARK4, C2orf42, FLOT1, TMEM128, GANC, PSMD1, RN7SL472P, PRDX4, ZNF566, NSUN5P2, BRD2, TUBGCP3, DGAT1, GALK1, GNAO1-DT, IFITM1, ENSG00000277460, ZNF286B, PPAN, SLC38A9, RAET1L, NOVA1-DT, RN7SK, NKD1, GINS1,
AP002478.2, EXOC3, RHOBTB2-AS1, ALKBH2, AL121845.4, SLC35A3, MAPK7, AC092279.1, EIF2A, RNU6ATAC12P, ENSG00000268784, RAMAC, SSX2IP, HSD17B12, BSG, MIR2113HG, PRPF18, LINC00383, ELMOD1, ENSG00000250400, IQSEC2, ZNF767P, FRMD4B, ENSG00000237021, GUCY1B1,
CEACAM21, EXPH5, SLC2A1-DT, PPP2CB, CLIP1, AP006287.2, AL928654.2, C10orf88B, ENSG00000259637, LRRC41, OARD1, MKKS, CEP68, LAPTM4A, BTBD9, ENSG00000182912, FXYD3, EIF3J-DT, MISP3, VMAC, AC007405.3, HAUS2, BSDC1, PRAP1, TSSK6,
ELN, NDE1, TMEM185A, CNN2, AL136982.7, ENSG00000253227, DUSP3, WDR7, TMC8, SEH1L, ENSG00000231154, SNX14, LOC100506235, SAMD15, ASB1, EMSY-DT, PRMT5, SRBD1, HDAC5, ZNF518A, UBE2D4, ENSG00000267292, SNORA58B, TYK2, ENSG00000259827,
CDK12, ENSG00000261832, CIB2, IRX5, C1orf198, LOC100287808, CNNM4, MORC3, BANF1, ENSG00000215158, LMNTD1, ENSG00000214369, ENSG00000248503, SLC25A35, MIR4487, ARHGEF12, HSPB1, IFT140, NCOR2, SCRN3, BOC, ALDH16A1, TPTEP1, ZNF691, MRPS10,
ENSG00000280904, LRATD2, STAMBPL1, EPHA3, SNORA67, ENSG00000277782, SIX4, EMP3, KRIT1, DACT3, LERFS, AC144836.1, RN7SL819P, ADA, AL034428.1, CARS1-AS1, EIF3F, SURF1, CREB1, SLC25A51, RNF103-CHMP3, MPHOSPH10P1, SMARCD3, MMADHC-DT, KLHDC2

Factor: SUPT5H (SPT5 homolog, DSIF elongation factor subunit)
